Organism: Mus musculus
Source: miEAA, miRTarBase mature

microRNAs (6):
- mmu-miR-324-3p
- mmu-miR-15a-5p
- mmu-miR-9-5p
- mmu-miR-206-3p
- mmu-miR-340-5p
- mmu-miR-223-3p

microRNA set: Utrn
